DACH1 (dachshund family transcription factor 1)
Homo sapiens, GTRD 20.06

Method: at least one ChIP-seq meta-cluster of the factor in the promoter, -1000 to +100 bp from the transcription start site

Bound genes (1106):
HEMK1, ENSG00000267905, MAP2K1, CSTF2T, MIR22HG, MYO9B, GFI1B, GOLT1B, ASIC2, GPN2, PYCR1, ENSG00000283141, EIF4H, MRPL34, LINC02777, BCKDHA, AC007881.3, PRKCB, IGF1, PARN, OSCAR, TLCD1, WBP4, CCDC88B, COL4A5,
AL161891.1, MEF2A, SLF1, PNMT, ARHGEF10, FHL2, ENSG00000278822, LOC107984948, CCL26, TPH2, ZNF778-DT, UFSP2, PDIA5, LOC105379327, AC091564.6, TOMM5, STX8, TAX1BP1-AS1, AC093388.1, EPM2AIP1, SH3BP1, PCLAF, ID2-AS1, RPS17P1, AL109614.1,
LNC-LBCS, LZTFL1, RXYLT1, AC023302.1, WT1-AS, GATAD2A, RPL9P7, CLN8-AS1, UPK2, ATP5MG, FERRY3, DHCR7-DT, RPS29P22, POLR2E, ENSG00000254779, ARL6IP5, PYCR2, CARS2, DGAT1, CCDC83, RBM3, IQSEC2, NRBF2, TAF9, GPD1L,
MIR3193, ENSG00000253683, ENSG00000261886, CHCHD2P1, CD63, KEAP1, LINC01278, PNKP, CFAP298, ENSG00000176700, PUSL1, CMKLR1, ENSG00000226668, OTULIN-DT, SSR4, EBAG9, ARNT, CLDN14-AS1, RNU6-901P, ATP6V1G1, MYBPHL, PLEKHG2, PPA1, MAF, VSIG10L,
CHD9, LINC02733, GOLGA5, ENSG00000256007, ZNHIT3, NBEAL1, STK32C, AP001267.1, DLL3, BLCAP, AC013394.1, AC110769.2, ZNF451, ENSG00000279970, TLE5, ATP6V1C1, ENSG00000228903, DDX39B, LOC101929609, LOC124900469, PDE4A, SP7, CACTIN, SYTL1, CYP4F2,
RWDD2A, CHCT1, ENSG00000267852, FOSL1, RBBP5, ARHGEF18, BMS1, CLPTM1L, ADAP1, FADS1, TYMS, DNHD1, HES6, TP53INP2, TRAPPC6B, TCN2, ENSG00000271784, NDRG1, ENSG00000253320, OSGEP, BRSK2, ENSG00000196205, STAT3, ZSWIM8, ENSG00000274775,
ERCC1, BAG6, TOM1, PICALM, CLASP2, VPS13C, TTLL7, APOBEC3C, DCAF5, ACIN1, VAT1, LOC100506235, SS18L1, AC008280.3, RPL24, MOB4, MTHFD2, MIR155HG, REXO1, SPG21, MIR148A, RAB18, AC104534.1, BLZF1, PIN4,
PDCD2, SRD5A1, ENSG00000225185, HMBS, CBFA2T3, AC010504.1, SECISBP2L, AFG2A, C8orf58, ENSG00000272853, CHTF18, ENSG00000267550, SOCS2-AS1, ZNRF2, RNU7-124P, ANO8, SLC2A4RG, POLR3E, SETX, BBS12, RPS12, PITPNM3, MIR4690, MBLAC2, LYRM4,
NAPRT, SMARCAD1, WASH3P, TSPAN14, EOLA1-DT, NUDT6, MTMR4, HMGCL, CRAT, ENSG00000258656, CCDC91, CIC, ATP6V1D, GTSF1, GALT, LINC00240, TAF13, FRMD8, GNG5B, LOC100288637, MICAL2, ERCC6, RUSC1, SMAD5, MLH1,
SUCLA2P2, LINC02523, ZNF696, NVL, EIF2S1, GABARAPL1, MTHFD1L, ARL15, TSNAX-DISC1, CEROX1, HMG20A, RPH3A, DYNC2I1, IKBKG, AC073133.1, LSM14B, ACTR3, LINC01270, OR4G3P, VGF, GPR137C, FABP5P5, EIF2S3, MPDU1, LCDR,
TSNAX-DT, U2SURP, POLR3F, SLC25A19, USP49, LOC101927413, RNU6-800P, MYO7A, AC068418.1, ENSG00000254791, TNS1, CEP63, ZNF513, DPH6-DT, Y_RNA, PIMREG, RNF14, MIR5698, ZMAT3, TBCD, MIR4477A, ADNP, MRPL11, GUCA1A, OR8G3,
GAN, ENSG00000245958, ASAH1, WIZ, MPG, LINC02882, CASS4, RAD9A, SC5D, ENSG00000283142, ENSG00000231345, ELF1, FUBP3, HSPA9, SVIL-AS1, AF287957.1, RAD17, CTSD, RNU6-889P, FANCD2, LARS2, AC019254.1, CYP4F3, ZC3H7B, TPRA1,
ENSG00000184414, RBM18, AKAP8, LINC01353, DNAJC25-GNG10, RN7SL480P, ZNF366, POLR3G, SMTN, NHERF2, MED13, POLI, PTBP1, ATP5F1C, CDIN1, WNT1, MLXIPL, Z82244.2, RNF121, ENSG00000259602, TK2, UROD, NOC2LP1, ENSG00000226024, MARK2,
LRRC47, RHBDF1, TRIB1, NOX5, ACOX2, LRRC23, SYT7, ARL8B, DHODH, SUCLG1, FRYL, ERI2, USF2, SOX8, ZNF554, AC073288.2, HIPK3, CIAO3, AL022313.2, CAAP1, AC100830.2, DNAAF10, MRPL40, AC114489.1, SEMA6B,
RHOBTB3, C6orf52, ATP6V0D1-DT, ENSG00000229140, CLDN12, CLIC4, RBL1, AC064801.1, ABCB10, ATG13, IRGQ, BARHL1, GPBP1, PEAK1, MINCR, TTC19, IDH3G, RPA3, NGF-AS1, PTGES2, CCDC186, DMKN, GYPA, LINC00652, CYP2W1,
OGDH, PGM3, GALNS, ARFGAP3, ENSG00000263917, PIK3C3, APOOL, WNK2, SNORA50C, PPM1K, PLK3, MRPL46, AL138762.1, DNAJC28, ENSG00000229931, OTULIN, NDUFAF6, TRAPPC2L, AC140725.1, ZNF18, CLN8, LINC03099, LINC02569, ACAD9, NBN,
RIOK3, AC243585.2, RHBDL1, AC027644.3, DZANK1, LINC01619, EHBP1L1, IQUB, CFAP52, ZBTB32, HMX3, USP31, ENSG00000228288, CPEB4, PSME4, SPPL2A, RPLP0P12, MCPH1-DT, NUDT1, KCTD7, USP9X, C10orf88, CMC2, NADK, MCRIP1,
BAIAP2, ZDHHC9, STAT6, GTF3C4, CREM, SUPV3L1, NME7, COTL1, SPAG7, TRAPPC13, SSBP4, FRMD4A, FAM110A, ENSG00000279742, HOXB3, MIGA1, NDUFS4, E2F2, HAUS2, ENSG00000227799, ZFAND3, MTND5P31, TNPO1, BBC3, BABAM2,
SMC2, STX7, UBALD1, AHCYL2, USP32, LMF1, CCDC50, ENSG00000262587, UBE2O, SYNRG, EZR-AS1, GALE, RFESD, WIPI1, AC087752.3, PPIL4, IST1, DBNL, ENSG00000270982, ENSG00000225511, SLC35B1, DDX46, ZNF529-AS1, SUV39H2, NBPF9,
RENBP, MARF1, SKA1, ZNF641, RBL2, BAZ2A, COX7A2L, XPNPEP1, ESRRA, DENND1C, AL133343.1, TMEM258, TSNAX, AC073283.2, ENSG00000264187, AMDHD2, ARL4A, GUSBP2, INSR, LOC105370947, SELENOW, PNPLA8, KMT2A, STAT2, ARHGAP4,
ANAPC1, ACTB, BUD31, CLCN3, RAP2C, ENSG00000254854, PSTK, PIEZO1, NCAPG2, COL4A6, PSMD1, FUZ, SLC38A5, AC074286.1, WDR45, YPEL5, RNU2-41P, TRPS1, MECP2, ENSG00000250644, MIR30B, DNAJC25, NOC4L, ENSG00000198948, ACTR10,
ENSG00000228054, CDC25A, LOC100505942, SQSTM1, MIER1, MIR7155, RPUSD1, CAPRIN2, CHAC1, SLC2A1, TP53INP1, ENSG00000268744, H4C4, DPH6, RN7SL473P, EHD1, TRGV7, STON2, ABHD2, SQLE, TRADD, TMEM9B, BMF, SEC61B, NAA38,
LINC02846, AC012368.1, PANX1, ABCA7, STC2, ENSG00000229407, PRPF40B, TJP3, SLC67A1, POLR2J, MYL4, CAPRIN1, PARL, DDX51, SHCBP1, ENSG00000280329, XNDC1N, NUP85, GPAM, ARHGEF6, ENSG00000259251, CTNND2, BMI1, CHFR, LGALS1,
RBKS, NXPH3, CDK5, LRRC37A16P, RNVU1-4, AP001178.1, AL096814.1, HAGH, MCPH1, DNAJB2, PFDN4, ZFAND1, MAFA, PRPSAP1, DIPK1A, MGST3, ZNF396, BDH1, FARSB, ENSG00000256966, STAM-DT, TEKT1, BZW1, AK6, RWDD1,
GTPBP3, PPTC7, TMEM87B, TRMT13, CA1, IL20RB, KCP, AC011731.1, SNORD101, ENSG00000280308, CNTNAP2, TTC8, DNAI1, ENSG00000273677, POLR2G, RNU6ATAC32P, ENSG00000233352, SPDYC, STAM, MIDEAS, UBE2V1P4, LINC00957, DNAH7, AHCY, TKFC,
MCM3AP-AS1, GOSR2, SNX4, NHLRC3, APOBEC3D, HJURP, TM9SF1, GBE1, TXLNG, RNA5SP21, ATP6V0A1, ENSG00000266155, COPRS, SNX24, NR2C2, DRC9, CFAP96, RASA4, Metazoa_SRP, HIVEP3, LOC124903031, HIRA, RASSF6, LINC00661, ENSG00000254860,
ENSG00000227593, ENSG00000258728, ARAP1, COL6A3, MAPKAPK5-AS1, INPPL1, TXNL1, EHMT1, TENT5A, PDXK, ALG14, COASY, LSS, TSPAN12, AL355490.2, LANCL2, ZNF778, SNX29P2, VPS54, NIPSNAP3A, COMMD1, ID2, RPL13P5, SEC13, DNAH9,
CRYBG2, SYT10, AL008635.1, RNU6-841P, NKAIN1, ABR, DDHD2, UBFD1, ATXN10, TUSC2, CDC25B, TRDMT1, MRRF, CREB3L1, SLF2, SRSF4, STAT1, PLCXD1, PVALEF, CAB39L, FAXDC2, ADPGK, HADHB, SLC25A13, KBTBD11-OT1,
COMP, NAT9, ZPR1, ENSG00000267395, TFAP4, AL121652.1, ENSG00000272172, SPMIP2, CARHSP1, CYP2B7P, SNX18, RPL31P55, BRWD1, S100A2, CA14, SNORD48, ENSG00000245281, EEF1A1, CLIC3, AC025048.1, PDE8A, ATP6V0D1, USP4, PPP2R5B, EFTUD2,
AC068580.1, MCOLN1, ZKSCAN5, CYP4F8, SCUBE2, RPL31P43, RGCC, SNHG32, ESCO1, TRAK2, MTCO3P8, TRIB3, ZNF2, SMIM20, SLC8A2, NATD1, DDX41, XKR4-AS1, ENSG00000282218, RNF125, RHOG, CRKL, LOC105372738, CFAP298-TCP10L, B3GAT3,
AL591926.5, ENSG00000283299, ENSG00000202360, SIN3B, ENSG00000275294, FAM187A, CIDECP1, DTNBP1, AC138932.5, CEP57, ALS2, RAMP1, KRT8, ZNF23, NBR1, AFF4, SLC12A6, MIR1915HG, WDR37, GTF2IP12, TMEM9, ENSG00000229862, WDFY1, AC111194.1, LRR1,
HECTD3, CD82, GPX3, KCNH2, ENSG00000270249, REXO5, MYBPC2, TMED1, RAB9A, LINC02863, NIBAN3, SCN9A, CCT4, IQCH, KDM6B, LIMD1, MYO1C, DCXR, UBTD2, ENSG00000257135, TMEM45A, AL080276.2, PROSER1, LOC101928893, ANAPC13,
CCNE2, CTDSPL2, VPS18, MRPS11, SNX19, ENSG00000170919, AIMP1, C19orf38, STUM, ARF5, ORMDL3, SETDB2, TRIR, MEF2C, CHST11, RPL21, ZFYVE1, COPS7A, RPSAP31, SLC25A10, CEP76, GGA3, ICE1, SNHG25, FBXO5,
RABGEF1, FAHD1, COXFA4, AC007029.1, PSAP, ETV2, OR4G4P, MRM2, LOC124905065, CERS6, TP53RK, FN1, IKZF4, NYAP1, MYADM, SNORD104, HDAC5, WHRN, PANO1, LOC441179, AC074099.1, ZNF514, LINC02293, USP48, AGBL2,
PES1, AC015795.1, UBE2F, DEFB132, PORCN, AP001005.3, AC133552.5, MDK, VDAC2, AC090844.2, PC, YJU2B, PPP1CA, MIR3681HG, KDM3A, DDX31, P3R3URF-PIK3R3, CARHSP1-DT, HIF1A, ENSG00000281311, ENSG00000262633, ALDH5A1, ENSG00000279659, PTPA, HEATR3,
POLR2M, IFITM5, SH3BGR, IRF2BPL, TNRC18, AC100801.1, ELL, ENSG00000247324, RBM15B, LIG4, EXOSC5, SPANXN3, ALG2, AC098934.4, MRPS5, ENSG00000255568, TPT1, PALB2, MINK1, RAD51AP1, AP3D1, ACVR1, RPL35P5, IPO13, RABL2B,
WT1, SMARCAD1-DT, SVOP, RN7SL832P, MSLNL, UPF2, RERE, ELOA, WDTC1, AAGAB, ENSG00000204529, KDM4C, PTGES2-DT, APEX1, AP5S1, AC010761.6, PITX3, PPM1K-DT, EPOR, RPL36AP48, TRIP4, PBX2, GLUL, SORBS2, NOSIP,
AC013565.3, PNO1, CALCOCO1, PIGX, TAF12, ELN, DHDDS, LINC01585, RANBP6, S100PBP, ENSG00000236617, ENSG00000248821, ZNF821, LINC01426, SOCS2, LOC105371062, UBTF, EVI5, NBPF15, NISCH, KRI1, BTBD19, FARP2, POU4F1, TSN,
SPEF1, FLCN, TJAP1, CUX1, MTO1, CDC73, BAHCC1, GYPE, NEUROD4, ODC1, FZD1, PTPRF, ENSG00000270516, PDAP1, CD63-AS1, ANKRD9, ADO, AC004771.4, ENSG00000224786, MAPKAPK5, EIF4ENIF1, NAGK, LINC02870, AC129492.2, ADGRE5,
SDK2, ZNF799, PRAMEF1, SNRNP40, FARS2, OR10G6, FGF18, ENSG00000235945, SALRNA3, WDR7, ATP5IF1, FBXO36, TNFAIP3, YARS1, GRK6, NSUN2, RECQL, MTFR1, RNF11, ABHD17C, MYO15A, AC025280.2, PHLDB1, ENSG00000213137, SIX5,
PAK1IP1, RPS29, NDE1, FAM219A, NFIX, TIPIN, CEP19, DHCR7, WDR81, TXNDC16, VMP1, AFF4-DT, EOLA1, ENSG00000224311, TRIP12, AL512274.1, DNAJC13, ENSG00000156273, ENSG00000213170, TCF3, MRPS7, RPL35A, ETV4, AP005264.1, ENSG00000215790,
SKP1, SMYD3, WASHC4, TAFA2, SRRM5, SRCIN1, DNAAF19, HMGN2, KCTD2, C22orf15, ZFAND3-DT, ZNF335, SLC12A4, NFE2L2, SUDS3, CSAD, ACAP3, MDM2, KPNB1, SQLE-DT, PEX7, AC005381.1, CYGB, AAR2, NDC1,
ZNF740, PARP12, ENSG00000237499, TBC1D10A, MARK2P5, PSMG2, DCTN5, NECTIN1, P3R3URF, KYAT1, GYPB, RN7SL75P, NEGR1, STAM2, TSC1, TXN, SLC36A1, MIER3, DDX42, VTI1B, HADHA, TBCK, SLC38A12, ZCCHC2, C19orf48P,
GPRC5C, KBTBD2, TCP11L1, SGTA, DAZAP1, SMPD1, OR4G6P, CCNA2, RAC2, ANK1, LRRC37A5P, SLC46A3, RNU6-992P, CLK1, TUBAL3, R3HDM2, SLCO1A2, MFFP3, ZSWIM7, ZNF576, AHI1, ENSG00000248884, GPI, KIN, DGKG,
EARS2, CSF1R, LINC02366, DDX39B-AS1, SLFN11, RPL23AP82
